microRNA set: FSCN1
Species: Homo sapiens
Database: miEAA, NPInter mature

microRNAs (3):
- hsa-miR-29a-5p
- hsa-miR-221-3p
- hsa-miR-145-3p
